RNA 5'-gamma-phosphate methyltransferase activity
Mus musculus, Gene Ontology annotations

Catalysis of the transfer of a methyl group from S-adenosyl-L-methionine to the 5'-gamma-phosphate in an RNA molecule.

Identifier: GO:1990276
Parent terms: is a O-methyltransferase activity; is a RNA methyltransferase activity; is a S-adenosylmethionine-dependent methyltransferase activity
Aspect: molecular function
Evidence codes: IEA electronic annotation; ISO sequence orthology; ISS sequence or structural similarity

Genes annotated directly (1):
- Mepce (methylphosphate capping enzyme): enables, ISS; IEA; ISO
